# GOBP_FATTY_ACID_DERIVATIVE_METABOLIC_PROCESS

Organism: Mus musculus
Source: MSigDB 2026.2.Mm, GO biological process

fatty acid derivative metabolic process

Members (70):
- Abcd1 (ATP-binding cassette, sub-family D member 1)
- Abhd16a (abhydrolase domain containing 16A)
- Acat1 (acetyl-Coenzyme A acetyltransferase 1)
- Acot2 (acyl-CoA thioesterase 2)
- Acot7 (acyl-CoA thioesterase 7)
- Acsl1 (acyl-CoA synthetase long-chain family member 1)
- Acsl3 (acyl-CoA synthetase long-chain family member 3)
- Acsl4 (acyl-CoA synthetase long-chain family member 4)
- Acsl5 (acyl-CoA synthetase long-chain family member 5)
- Acsl6 (acyl-CoA synthetase long-chain family member 6)
- Adhfe1 (alcohol dehydrogenase, iron containing, 1)
- Aldh3a2 (aldehyde dehydrogenase family 3, subfamily A2)
- Alox12 (arachidonate 12-lipoxygenase)
- Alox15 (arachidonate 15-lipoxygenase)
- Alox5 (arachidonate 5-lipoxygenase)
- Alox8 (arachidonate 8-lipoxygenase)
- Awat2 (acyl-CoA wax alcohol acyltransferase 2)
- Bckdha (branched chain ketoacid dehydrogenase E1, alpha polypeptide)
- Bckdhb (branched chain ketoacid dehydrogenase E1, beta polypeptide)
- Cbr1 (carbonyl reductase 1)
- Cbr1b (carbonyl reductase 1B)
- Cyp4a10 (cytochrome P450, family 4, subfamily a, polypeptide 10)
- Cyp4a12a (cytochrome P450, family 4, subfamily a, polypeptide 12a)
- Cyp4a12b (cytochrome P450, family 4, subfamily a, polypeptide 12B)
- Cyp4a14 (cytochrome P450, family 4, subfamily a, polypeptide 14)
- Cyp4a29 (cytochrome P450, family 4, subfamily a, polypeptide 29)
- Cyp4a30b (cytochrome P450, family 4, subfamily a, polypeptide 30b)
- Cyp4a31 (cytochrome P450, family 4, subfamily a, polypeptide 31)
- Cyp4a32 (cytochrome P450, family 4, subfamily a, polypeptide 32)
- Cyp4f14 (cytochrome P450, family 4, subfamily f, polypeptide 14)
- Cyp4f15 (cytochrome P450, family 4, subfamily f, polypeptide 15)
- Cyp4f18 (cytochrome P450, family 4, subfamily f, polypeptide 18)
- Cyp4f40 (cytochrome P450, family 4, subfamily f, polypeptide 40)
- Dbt (dihydrolipoamide branched chain transacylase E2)
- Dgat1 (diacylglycerol O-acyltransferase 1)
- Dgat2 (diacylglycerol O-acyltransferase 2)
- Dld (dihydrolipoamide dehydrogenase)
- Dpep1 (dipeptidase 1)
- Dpep2 (dipeptidase 2)
- Elovl1 (ELOVL fatty acid elongase 1)
- Elovl3 (ELOVL fatty acid elongase 3)
- Elovl4 (ELOVL fatty acid elongase 4)
- Elovl5 (ELOVL fatty acid elongase 5)
- Elovl6 (ELOVL fatty acid elongase 6)
- Elovl7 (ELOVL fatty acid elongase 7)
- Fabp1 (fatty acid binding protein 1, liver)
- Far1 (fatty acyl CoA reductase 1)
- Far2 (fatty acyl CoA reductase 2)
- Fasn (fatty acid synthase)
- Fitm2 (fat storage-inducing transmembrane protein 2)
- Gcdh (glutaryl-Coenzyme A dehydrogenase)
- Ggt5 (gamma-glutamyltransferase 5)
- Hmgcl (3-hydroxy-3-methylglutaryl-Coenzyme A lyase)
- Hmgcll1 (3-hydroxymethyl-3-methylglutaryl-Coenzyme A lyase-like 1)
- Hmgcs2 (3-hydroxy-3-methylglutaryl-Coenzyme A synthase 2)
- Hpgd (hydroxyprostaglandin dehydrogenase 15 (NAD))
- Hsd17b4 (hydroxysteroid (17-beta) dehydrogenase 4)
- Lypla2 (lysophospholipase 2)
- Mmut (methylmalonyl-Coenzyme A mutase)
- Nudt19 (nudix hydrolase 19)
- Nudt7 (nudix hydrolase 7)
- Nudt8 (nudix hydrolase 8)
- Oxct1 (3-oxoacid CoA transferase 1)
- Oxct2a (3-oxoacid CoA transferase 2A)
- Oxct2b (3-oxoacid CoA transferase 2B)
- Pam (peptidylglycine alpha-amidating monooxygenase)
- Pecr (peroxisomal trans-2-enoyl-CoA reductase)
- Ptgr1 (prostaglandin reductase 1)
- Slc27a5 (solute carrier family 27 (fatty acid transporter), member 5)
- Them5 (thioesterase superfamily member 5)

Exact source: GO:1901568
